# flavonoid sulfotransferase activity

Organism: Arabidopsis thaliana
Source: Gene Ontology annotations
Aspect: molecular function
Evidence codes: IDA direct assay

Catalysis of the reaction: a flavonoid + 3'-phosphoadenosine-5'-phosphosulfate = sulfated flavonoid + adenosine-3',5'-diphosphate. This reaction is the transfer of a sulfate group to the hydroxyl group of a flavonoid acceptor, producing the sulfated flavonoid derivative.

Genes annotated directly (3):
- AT2G03770 (P-loop containing nucleoside triphosphate hydrolases superfamily protein): enables, IDA PMID:23611783
- AT3G45070 (P-loop containing nucleoside triphosphate hydrolases superfamily protein): enables, IDA PMID:23611783
- SOT12 (sulfotransferase 12): enables, IDA PMID:23611783

Identifier: GO:1990135
Parent terms: is a sulfotransferase activity
